future hindbrain ventricular layer
Mus musculus, Alliance of Genome Resources curated wild-type expression

Identifier: EMAPA:35368
Parent terms: is a future brain ventricular layer; part of future hindbrain
Child terms with annotated genes: rhombomere ventricular layer (9)
Aspect: anatomical structure

Genes expressed here (11):
- Bin1 (bridging integrator 1): (TS16, RNA in situ) PMID:19633357
- Btg2 (BTG anti-proliferation factor 2): (TS16, RNA in situ) PMID:10200315; (TS16, immunohistochemistry) PMID:10200315
- Crebbp (CREB binding protein): (TS15, immunohistochemistry) PMID:10610021
- Ep300 (E1A binding protein p300): (TS15, immunohistochemistry) PMID:10610021
- Hspg2 (perlecan (heparan sulfate proteoglycan 2)): (TS16, immunohistochemistry) PMID:8951060
- Id1 (inhibitor of DNA binding 1, HLH protein): (TS16, RNA in situ) PMID:8405673
- Nnat (neuronatin): (TS16, RNA in situ) PMID:7556909
- St8sia2 (ST8 alpha-N-acetyl-neuraminide alpha-2,8-sialyltransferase 2): (TS16, RNA in situ) PMID:9499389
- St8sia4 (ST8 alpha-N-acetyl-neuraminide alpha-2,8-sialyltransferase 4): (TS16, RNA in situ) PMID:9499389
- Tacc1 (transforming, acidic coiled-coil containing protein 1): (TS16, immunohistochemistry) PMID:16496324
- Tubb3 (tubulin, beta 3 class III): (TS16, immunohistochemistry) PMID:10200315

Further genes annotated to more specific terms (8):
- Hoxb1 (homeobox B1)
- Isl1 (ISL1 transcription factor, LIM/homeodomain)
- Lmo1 (LIM domain only 1)
- Lrrc4b (leucine rich repeat containing 4B)
- Mab21l1 (mab-21-like 1)
- Msx3 (msh homeobox 3)
- Nkx6-1 (NK6 homeobox 1)
- Phox2b (paired-like homeobox 2b)
